# CPNE5

Organism: Homo sapiens
Source: Enrichr library BioPlex 2017
Set type: proteins that physically interact with the named protein or belong to its complex
Resource: http://bioplex.hms.harvard.edu/

Genes (30):
- DSCC1 (DNA replication and sister chromatid cohesion 1)
- RABGEF1 (RAB guanine nucleotide exchange factor 1)
- UTRN (utrophin)
- GATAD2A (GATA zinc finger domain containing 2A)
- GEMIN5 (gem nuclear organelle associated protein 5)
- USO1 (USO1 vesicle transport factor)
- RAD54B (RAD54 homolog B)
- GATAD2B (GATA zinc finger domain containing 2B)
- BICD2 (BICD cargo adaptor 2)
- MTA2 (metastasis associated 1 family member 2)
- FAM114A2 (family with sequence similarity 114 member A2)
- DHRS7 (dehydrogenase/reductase 7)
- UROD (uroporphyrinogen decarboxylase)
- NAPG (NSF attachment protein gamma)
- MTA1 (metastasis associated 1)
- SNX9 (sorting nexin 9)
- NCK2 (NCK adaptor protein 2)
- SNTB2 (syntrophin beta 2)
- MBNL3 (muscleblind like splicing regulator 3)
- SATB2 (SATB homeobox 2)
- RABEP2 (rabaptin, RAB GTPase binding effector protein 2)
- MBD3 (methyl-CpG binding domain protein 3)
- CHD4 (chromodomain helicase DNA binding protein 4)
- UBR4 (ubiquitin protein ligase E3 component n-recognin 4)
- UBA2 (ubiquitin like modifier activating enzyme 2)
- NCK1 (NCK adaptor protein 1)
- DTNB (dystrobrevin beta)
- RAD21 (RAD21 cohesin complex component)
- WDHD1 (WD repeat and HMG-box DNA binding protein 1)
- ANKRD52 (ankyrin repeat domain 52)
